Gene set: SPINAL DISEASE
Species: Homo sapiens
Database: Enrichr library Jensen DISEASES Experimental 2025
Set type: genes associated with a disease
Resource: http://diseases.jensenlab.org/

Genes (179):
SH2D1B, RNPEPL1, SNAPC4, ZNF75A, DNMT3L, USP50, PMPCA, BCKDHB, ADGRG6, ZFAND2A, ZMIZ1, RNF39, RPP25L, BACH2, FRK, KIF24, DUSP28, ERAP1, PSMG1, LYRM9, TRPM7, NUDT2, PLXNA2, PHLPP1, ERAP2,
NKX2-3, CAST, MED22, RPGRIP1L, GUK1, HLA-B, INPP5E, UNCX, AGMO, IL6R, FAM219A, ANKMY1, BNC2, H2AC21, OBP2B, RUNX3, OR1F1, ICAM3, AQP12B, UBE2E3, CUX2, USP8, SF3B4, GALC, C1orf226,
IBA57, SLC25A28, ZCCHC24, GOT1, COL10A1, SHE, FDX2, CCDC187, NPEPPS, FTO, UAP1, GPR25, PLEKHG6, GNB1L, CD9, RTL10, ICOSLG, SOX6, MTMR11, SCNN1A, RPL7A, ENHO, INAVA, B3GNT2, KIF21B,
H2BC21, BOC, SURF6, PDE4A, IL23R, H4C15, H3C14, SEC16A, LNPEP, UHMK1, CCL27, CSMD1, SH2B3, TENT5A, LBX1, RAVER1, SEC16B, TIGD7, KDSR, NKX6-1, CDH13, LTBR, GJC2, PPP1R11, SV2A,
PWP2, BRWD1, UBE2Q1, H2AC20, SEPTIN5, CARD9, NT5DC1, TNIK, NOS2, SIGMAR1, CAMSAP2, CNTNAP2, HIVEP2, AQP12A, KIF1A, PPIF, TLX1, MYORG, TRAPPC10, CFAP44, OR2C1, SURF1, C1orf35, ZNF200, UBAP1,
CREB5, FCGR2A, KEAP1, GPSM1, MEFV, C1orf141, ARID3C, GALT, SURF4, BOLA1, ATXN2, EDIL3, IL12B, MAGI1, SURF2, TNFRSF1A, H4C14, PHETA1, IL12RB2, PHF24, BCL2, OTUD7B, ARF1, TBX1, GBGT1,
MEIS1, TYK2, HSPA6, TDRD10, HLA-A, FCGR3A, DNAI1, GPR35, DNLZ, MEOX2, WNT3A, GP1BB, ZNF263, TRIL, GJA10, CAPN10, CNTFR, ANO6, GPR65, HLA-C, AIRE, H3C15, IL11RA, DCTN3, MRPL55,
ENTR1, EFCAB13, CDC37, S1PR5
